normal transmembrane transporter activity
Schizosaccharomyces pombe, PomBase single-locus phenotype annotations

A molecular function phenotype in which the observed rate of a specified transmembrane transporter activity is normal (i.e. indistinguishable from wild type).

Identifier: FYPO:0002115
Parent terms: is a normal molecular function; is a transmembrane transporter activity phenotype

Genes whose perturbation gives this phenotype (1):
- elp4 (elongator complex subunit Elp4): elp4delta (deletion, microscopy) PMID:23697806
